Organism: Gallus gallus
Source: Gene Ontology annotations
Aspect: molecular function
Evidence codes: IBA biological aspect of ancestor; IEA electronic annotation

Genes annotated directly (3):
- DLG2 (discs large MAGUK scaffold protein 2): enables, IBA; IEA
- DLG3 (discs large MAGUK scaffold protein 3): enables, IBA
- DLG1 (discs large MAGUK scaffold protein 1): enables, IBA; IEA

GO term: structural constituent of postsynaptic density
The action of a molecule that contributes to the structural integrity of a postsynaptic density.
Identifier: GO:0098919
Parent terms: is a structural constituent of postsynaptic specialization
